Organism: Mus musculus
Source: Alliance of Genome Resources disease annotations
Evidence codes: IEA electronic annotation; TAS traceable author statement

Associated genes (5):
- Slc10a7 (solute carrier family 10 (sodium/bile acid cotransporter family), member 7): implicated via orthology, IEA based on RCH1 (Sce)
- Amelx (amelogenin, X-linked): implicated via orthology, IEA based on AMELX (Hsa)
- Fam20c (FAM20C, golgi associated secretory pathway kinase): implicated via orthology, IEA based on FAM20C (Hsa)
- Sp6 (trans-acting transcription factor 6): implicated via orthology, IEA based on Sp6 (Rno)
- Ambn (ameloblastin): implicated, TAS (Tg(Amelx-Ambn)1Mlp) PMID:12657627 | implicated via orthology, IEA based on Ambn (Rno)

Further genes annotated to more specific terms (36):
- 4933405O20Rik (RIKEN cDNA 4933405O20 gene)
- Acp4 (acid phosphatase 4)
- Amtn (amelotin)
- Cnnm4 (cyclin M4)
- Dlx3 (distal-less homeobox 3)
- Enam (enamelin)
- Fam20a (FAM20A, golgi associated secretory pathway pseudokinase)
- Glra1 (glycine receptor, alpha 1 subunit)
- Glra2 (glycine receptor, alpha 2 subunit)
- Glra3 (glycine receptor, alpha 3 subunit)
- Glra4 (glycine receptor, alpha 4 subunit)
- Glrb (glycine receptor, beta subunit)
- Gpr68 (G protein-coupled receptor 68)
- Grin1 (glutamate receptor, ionotropic, NMDA1 (zeta 1))
- Grin2a (glutamate receptor, ionotropic, NMDA2A (epsilon 1))
- Grin2b (glutamate receptor, ionotropic, NMDA2B (epsilon 2))
- Grin2c (glutamate receptor, ionotropic, NMDA2C (epsilon 3))
- Grin2d (glutamate receptor, ionotropic, NMDA2D (epsilon 4))
- Idh3g (isocitrate dehydrogenase 3 (NAD+), gamma)
- Itgb6 (integrin beta 6)
- Klk4 (kallikrein related-peptidase 4 (prostase, enamel matrix, prostate))
- Lamb3 (laminin, beta 3)
- Ltbp3 (latent transforming growth factor beta binding protein 3)
- Mmp20 (matrix metallopeptidase 20 (enamelysin))
- Odaph (odontogenesis associated phosphoprotein)
- Pex1 (peroxisomal biogenesis factor 1)
- Relt (RELT tumor necrosis factor receptor)
- Rogdi (rogdi homolog)
- Sack1h (scaffolding CK1 anchoring protein H)
- Slc13a2 (solute carrier family 13 (sodium-dependent dicarboxylate transporter), member 2)
- Slc13a5 (solute carrier family 13 (sodium-dependent citrate transporter), member 5)
- Slc17a6 (solute carrier family 17 (sodium-dependent inorganic phosphate cotransporter), member 6)
- Slc17a7 (solute carrier family 17 (sodium-dependent inorganic phosphate cotransporter), member 7)
- Slc17a8 (solute carrier family 17 (sodium-dependent inorganic phosphate cotransporter), member 8)
- Slc24a4 (solute carrier family 24 (sodium/potassium/calcium exchanger), member 4)
- Wdr72 (WD repeat domain 72)

Disease: amelogenesis imperfecta
A dental enamel hypoplasia characterized by abnormal enamel formation.
Identifier: DOID:2187
Synonyms: congenital enamel hypoplasia
Parent terms: is a monogenic disease; is a dental enamel hypoplasia
Child terms with annotated genes: amelogenesis imperfecta type 1K (1); Heimler syndrome 1 (1); amelogenesis imperfecta type 1J (1); brachyolmia-amelogenesis imperfecta syndrome (1); amelogenesis imperfecta type 1B (1); amelogenesis imperfecta type 4 (1); amelogenesis imperfecta type 1A (1); amelogenesis imperfecta type 1C (1); amelogenesis imperfecta type 1E (1); amelogenesis imperfecta type 1H (1); amelogenesis imperfecta type 1F (1); amelogenesis imperfecta type 1G (1); Jalili syndrome (1); Kohlschutter-Tonz syndrome (18); amelogenesis imperfecta type 3 (3); Amelogenesis Imperfecta Hypomaturation Type (6)
